# ceramide 1-phosphate binding

Organism: Xenopus tropicalis
Source: Gene Ontology annotations
Aspect: molecular function
Evidence codes: IBA biological aspect of ancestor; ISS sequence or structural similarity

Binding to ceramide 1-phosphate.

Genes annotated directly (4):
- cptp (ceramide-1-phosphate transfer protein): enables, ISS; IBA
- gltpd2 (glycolipid transfer protein domain containing 2): enables, IBA
- plekha8 (pleckstrin homology domain containing A8): enables, IBA
- gltp (glycolipid transfer protein): enables, IBA

Identifier: GO:1902387
Parent terms: is a phospholipid binding; is a anion binding; is a ceramide binding
